DNA-3-methyladenine glycosylase activity
Candida albicans SC5314, Gene Ontology annotations

Catalysis of the reaction: DNA containing 3-methyladenine + H2O = DNA with abasic site + 3-methyladenine. This reaction is the hydrolysis of DNA by cleavage of the N-C1' glycosidic bond between the damaged DNA 3-methyladenine and the deoxyribose sugar to remove the 3-methyladenine, leaving an abasic site.

Identifier: GO:0008725
Synonyms: DNA-3-methyladenine glycosylase I activity
Parent terms: is a DNA-3-methylbase glycosylase activity
Aspect: molecular function
Evidence codes: IBA biological aspect of ancestor

Genes annotated directly (1):
- CAALFM_C208420WA (DNA-3-methyladenine glycosylase II): enables, IBA
